retinopathy of prematurity
Caenorhabditis elegans, Alliance of Genome Resources disease annotations

A bilateral retinopathy occurring in premature infants treated with excessively high concentrations of oxygen, characterized by vascular dilatation, proliferation, and tortuosity, edema, and retinal detachment, with ultimate conversion of the retina into a fibrous mass that can be seen as a dense retrolental membrane. Usually growth of the eye is arrested and may result in microophthalmia, and blindness may occur. (Dorland, 27th ed)

Identifier: DOID:13025
Synonyms: premature retinopathy; Prematurity Retinopathies; Prematurity Retinopathy; Retrolental Fibroplasia; Retrolental Fibroplasias
Parent terms: is a retinal disease; is a Premature Infant Diseases
Evidence codes: IEA electronic annotation

Associated genes (24):
- efn-4 (Ephrin-4): marker via orthology, IEA based on Efnb2 (Rno)
- sod-1 (Superoxide dismutase): implicated via orthology, IEA based on SOD1 (Hsa)
- wrt-8 (Warthog protein 8 N-product): implicated via orthology, IEA based on IHH (Hsa)
- hog-1 (HintN domain-containing protein): implicated via orthology, IEA based on IHH (Hsa)
- qua-1 (Protein qua-1): implicated via orthology, IEA based on IHH (Hsa)
- efn-2 (Ephrin RBD domain-containing protein): marker via orthology, IEA based on Efnb2 (Rno)
- srp-2 (Serpin domain-containing protein): marker via orthology, IEA based on Serpine1 (Rno) | implicated via orthology, IEA based on SERPINE1 (Hsa)
- srp-8 (Serpin domain-containing protein): implicated via orthology, IEA based on SERPINE1 (Hsa)
- grd-11 (GRounDhog (hedgehog-like family)): implicated via orthology, IEA based on IHH (Hsa)
- wrt-1 (Warthog protein 1 N-product): implicated via orthology, IEA based on IHH (Hsa)
- efn-3 (Ephrin RBD domain-containing protein): marker via orthology, IEA based on Efnb2 (Rno)
- wrt-7 (Warthog protein 1): implicated via orthology, IEA based on IHH (Hsa)
- sod-5 (Superoxide dismutase): implicated via orthology, IEA based on SOD1 (Hsa)
- glp-1 (glp-1/Notch intracellular domain): marker via orthology, IEA based on Notch1 (Rno)
- ver-4 (Tyrosine-protein kinase receptor ver-4): marker via orthology, IEA based on Flt1 (Rno), KDR (Hsa), Kdr (Rno) | implicated via orthology, IEA based on Kdr (Rno)
- ensh-1 (Fibrinogen C-terminal domain-containing protein): marker via orthology, IEA based on Angpt2 (Rno) | implicated via orthology, IEA based on Angpt2 (Rno)
- ver-3 (Tyrosine-protein kinase receptor ver-3): marker via orthology, IEA based on Flt1 (Rno), KDR (Hsa), Kdr (Rno) | implicated via orthology, IEA based on Kdr (Rno)
- grd-2 (Ground-like domain-containing protein): implicated via orthology, IEA based on IHH (Hsa)
- wrt-4 (Warthog protein 4 N-product): implicated via orthology, IEA based on IHH (Hsa)
- ver-1 (Protein ver-1): marker via orthology, IEA based on Flt1 (Rno), KDR (Hsa), Kdr (Rno) | implicated via orthology, IEA based on Kdr (Rno)
- vab-2 (Ephrin RBD domain-containing protein): marker via orthology, IEA based on Efnb2 (Rno)
- grd-1 (Ground-like domain-containing protein): implicated via orthology, IEA based on IHH (Hsa)
- vab-1 (Ephrin receptor 1): marker via orthology, IEA based on Ephb4 (Rno)
- unc-6 (Netrin unc-6): marker via orthology, IEA based on Ntn1 (Rno)
